Organism: Homo sapiens
Source: CellMarker 2.0
Tissue: Lymphoid tissue
Condition: normal

Marker genes (1):
- PMEL (premelanosome protein): experiment (PMID 31010835)

Cell type: Melanocyte, Lymphoid tissue
Cell Ontology: CL:0000148
Papers: Single-Cell Lymphocyte Heterogeneity in Advanced Cutaneous T-cell Lymphoma Skin Tumors. Clinical cancer research : an official journal of the American Association for 2019 (PMID 31010835)
